# hearing/vestibular/ear phenotype

Organism: Mus musculus
Source: Mouse Genome Informatics, Mammalian Phenotype annotations of single-gene genotypes
Further genes annotated only to more specific terms: 1009

the observable morphological and physiological characteristics of mammalian system responsible for the perception of spatial orientation and auditory stimuli that are manifested through development and lifespan

Genes whose perturbation gives this phenotype (1):
- Diaph2 (diaphanous related formin 2): Diaph2<em2Kcl>/Y PMID:36689403; Diaph2<em3Kcl>/Diaph2<em3Kcl> PMID:36689403; Diaph2<em3Kcl>/Y PMID:36689403

Identifier: MP:0005377
Parent terms: is a mammalian phenotype
Child terms with annotated genes: abnormal ear morphology (530); abnormal ear physiology (746)
